Organism: Candida albicans SC5314
Source: Gene Ontology annotations
Aspect: molecular function
Evidence codes: IEA electronic annotation

Genes annotated directly (1):
- CAALFM_C200790CA: enables, IEA

GO term: ATP-dependent diacylglycerol kinase activity
Catalysis of the reaction: a 1,2-diacyl-sn-glycerol + ATP = a 1,2-diacyl-sn-glycero-3-phosphate + ADP + H+.
Identifier: GO:0004143
Synonyms: diacylglycerol kinase activity (ATP)
Parent terms: is a lipid kinase activity; is a phosphotransferase activity, alcohol group as acceptor
